Gene list: OPM-2
Species: Homo sapiens
Database: Harmonizome dataset Sanger Dependency Map Cancer Cell Line Proteomics
Description: cell line derived from Plasma Cell Myeloma Tumour (Cell Model Passports, SIDM00457)
Link: https://cellmodelpassports.sanger.ac.uk/passports/SIDM00457
Set type: cell line
Association: gene-cell line associations by differential expression of genes across cell lines
Measurement: protein expression by mass spectrometry

Higher abundance (100):
- ABAT (4-aminobutyrate aminotransferase)
- AGK (acylglycerol kinase)
- AK5 (adenylate kinase 5)
- ALDH9A1 (aldehyde dehydrogenase 9 family member A1)
- ANP32E (acidic nuclear phosphoprotein 32 family member E)
- APLF (aprataxin and PNKP like factor)
- APRT (adenine phosphoribosyltransferase)
- ARHGEF2 (Rho/Rac guanine nucleotide exchange factor 2)
- ATP13A1 (ATPase 13A1)
- BAK1 (BCL2 antagonist/killer 1)
- CAB39L (calcium binding protein 39 like)
- CASP3 (caspase 3)
- CASP6 (caspase 6)
- CDON (cell adhesion associated, oncogene regulated)
- CISD2 (CDGSH iron sulfur domain 2)
- CLPTM1L (CLPTM1 like)
- CREG1 (cellular repressor of E1A stimulated genes 1)
- CTHRC1 (collagen triple helix repeat containing 1)
- CTR9 (CTR9 component of Paf1/RNA polymerase II complex)
- CUL1 (cullin 1)
- DCPS (decapping enzyme, scavenger)
- DDX24 (DEAD-box helicase 24)
- DDX39A (DExD-box helicase 39A)
- DESI1 (desumoylating isopeptidase 1)
- DHRS7 (dehydrogenase/reductase 7)
- DNAJC1 (DnaJ heat shock protein family (Hsp40) member C1)
- DUSP12 (dual specificity phosphatase 12)
- EDC4 (enhancer of mRNA decapping 4)
- EDEM3 (ER degradation enhancing alpha-mannosidase like protein 3)
- EHBP1L1 (EH domain binding protein 1 like 1)
- EIF2AK3 (eukaryotic translation initiation factor 2 alpha kinase 3)
- F5 (coagulation factor V)
- FDPS (farnesyl diphosphate synthase)
- FERMT1 (FERM domain containing kindlin 1)
- FLAD1 (flavin adenine dinucleotide synthetase 1)
- FMNL1 (formin like 1)
- GALM (galactose mutarotase)
- GMEB1 (glucocorticoid modulatory element binding protein 1)
- GOLPH3 (golgi phosphoprotein 3)
- GSTO1 (glutathione S-transferase omega 1)
- HADH (hydroxyacyl-CoA dehydrogenase)
- HAGH (hydroxyacylglutathione hydrolase)
- HBS1L (HBS1 like translational GTPase)
- HNRNPA1 (heterogeneous nuclear ribonucleoprotein A1)
- HNRNPU (heterogeneous nuclear ribonucleoprotein U)
- HPRT1 (hypoxanthine phosphoribosyltransferase 1)
- IRF2BPL (interferon regulatory factor 2 binding protein like)
- ITGB7 (integrin subunit beta 7)
- ITM2C (integral membrane protein 2C)
- LIG3 (DNA ligase 3)
- LIME1 (Lck interacting transmembrane adaptor 1)
- LOC102724603 (uncharacterized LOC102724603)
- LONP2 (lon peptidase 2, peroxisomal)
- MAD2L2 (mitotic arrest deficient 2 like 2)
- ME2 (malic enzyme 2)
- MEA1 (male-enhanced antigen 1)
- MEF2C (myocyte enhancer factor 2C)
- MEF2D (myocyte enhancer factor 2D)
- MTA2 (metastasis associated 1 family member 2)
- NME3 (NME/NM23 nucleoside diphosphate kinase 3)
- NPLOC4 (NPL4 homolog, ubiquitin recognition factor)
- PAAF1 (proteasomal ATPase associated factor 1)
- PABPC3 (poly(A) binding protein cytoplasmic 3)
- PABPC4 (poly(A) binding protein cytoplasmic 4)
- PARP1 (poly(ADP-ribose) polymerase 1)
- PIP4K2A (phosphatidylinositol-5-phosphate 4-kinase type 2 alpha)
- PLA2G4A (phospholipase A2 group IVA)
- PM20D2 (peptidase M20 domain containing 2)
- PMVK (phosphomevalonate kinase)
- PPOX (protoporphyrinogen oxidase)
- PPP2R2A (protein phosphatase 2 regulatory subunit Balpha)
- PRKD2 (protein kinase D2)
- SCARB2 (scavenger receptor class B member 2)
- SDHA (succinate dehydrogenase complex flavoprotein subunit A)
- SF3B2 (splicing factor 3b subunit 2)
- SF3B4 (splicing factor 3b subunit 4)
- SLC25A20 (solute carrier family 25 member 20)
- SNX18 (sorting nexin 18)
- SPCS2 (signal peptidase complex subunit 2)
- SRCIN1 (SRC kinase signaling inhibitor 1)
- STBD1 (starch binding domain 1)
- STIM1 (stromal interaction molecule 1)
- SUB1 (SUB1 regulator of transcription)
- TECPR2 (tectonin beta-propeller repeat containing 2)
- TIPRL (TOR signaling pathway regulator)
- TMT1A (thiol methyltransferase 1A)
- TMX2 (thioredoxin related transmembrane protein 2)
- TOP2B (DNA topoisomerase II beta)
- TRAM1 (translocation associated membrane protein 1)
- TRIM72 (tripartite motif containing 72)
- TXNDC5 (thioredoxin domain containing 5)
- UAP1 (UDP-N-acetylglucosamine pyrophosphorylase 1)
- UCHL5 (ubiquitin C-terminal hydrolase L5)
- UCK2 (uridine-cytidine kinase 2)
- UFC1 (ubiquitin-fold modifier conjugating enzyme 1)
- USO1 (USO1 vesicle transport factor)
- USP29 (ubiquitin specific peptidase 29)
- USP7 (ubiquitin specific peptidase 7)
- XPNPEP1 (X-prolyl aminopeptidase 1)
- XRCC1 (X-ray repair cross complementing 1)

Lower abundance (99):
- GNA11 (G protein subunit alpha 11)
- ADGRG1 (adhesion G protein-coupled receptor G1)
- HEATR5B (HEAT repeat containing 5B)
- CORO1B (coronin 1B)
- SEC22B (SEC22 homolog B, vesicle trafficking protein)
- CNNM4 (cyclin and CBS domain divalent metal cation transport mediator 4)
- PPIC (peptidylprolyl isomerase C)
- LIMA1 (LIM domain and actin binding 1)
- DRC11 (dynein regulatory complex subunit 11)
- FLNA (filamin A)
- EPB41L2 (erythrocyte membrane protein band 4.1 like 2)
- MAPRE2 (microtubule associated protein RP/EB family member 2)
- CLCC1 (chloride channel CLIC like 1)
- BRK1 (BRICK1 subunit of SCAR/WAVE actin nucleating complex)
- MED24 (mediator complex subunit 24)
- PCYOX1 (prenylcysteine oxidase 1)
- CBR1 (carbonyl reductase 1)
- GIT1 (GIT ArfGAP 1)
- ASPH (aspartate beta-hydroxylase)
- ARHGEF18 (Rho/Rac guanine nucleotide exchange factor 18)
- PNPLA6 (patatin like domain 6, lysophospholipase)
- SERPINB6 (serpin family B member 6)
- RHPN2 (rhophilin Rho GTPase binding protein 2)
- ZC3H8 (zinc finger CCCH-type containing 8)
- ETFB (electron transfer flavoprotein subunit beta)
- ETFA (electron transfer flavoprotein subunit alpha)
- TRMT5 (tRNA methyltransferase 5)
- LLGL1 (LLGL scribble cell polarity complex component 1)
- COA4 (cytochrome c oxidase assembly factor 4 homolog)
- RNA5SP422 (RNA, 5S ribosomal pseudogene 422)
- GSE1 (Gse1 coiled-coil protein)
- DOCK7 (dedicator of cytokinesis 7)
- METTL15 (methyltransferase 15, mitochondrial 12S rRNA N4-cytidine)
- SIPA1L1 (signal induced proliferation associated 1 like 1)
- SPINT2 (serine peptidase inhibitor, Kunitz type 2)
- TJP2 (tight junction protein 2)
- PDE1C (phosphodiesterase 1C)
- PON2 (paraoxonase 2)
- KIF18B (kinesin family member 18B)
- PLGRKT (plasminogen receptor with a C-terminal lysine)
- HELZ2 (helicase with zinc finger 2)
- MRPS16 (mitochondrial ribosomal protein S16)
- CNTRL (centriolin)
- ANAPC16 (anaphase promoting complex subunit 16)
- IRS2 (insulin receptor substrate 2)
- GATB (glutamyl-tRNA amidotransferase subunit B)
- FKRP (fukutin related protein)
- EYA3 (EYA transcriptional coactivator and phosphatase 3)
- SORL1 (sortilin related receptor 1)
- SFXN3 (sideroflexin 3)
- NKIRAS1 (NFKB inhibitor interacting Ras like 1)
- ZC3H14 (zinc finger CCCH-type containing 14)
- BCL7A (BAF chromatin remodeling complex subunit BCL7A)
- MRPS6 (mitochondrial ribosomal protein S6)
- APOOL (apolipoprotein O like)
- NLN (neurolysin)
- SLC16A1 (solute carrier family 16 member 1)
- TRIM33 (tripartite motif containing 33)
- FBXL20 (F-box and leucine rich repeat protein 20)
- SOAT1 (sterol O-acyltransferase 1)
- MRPS21 (mitochondrial ribosomal protein S21)
- HMG20A (high mobility group 20A)
- C1orf52 (chromosome 1 open reading frame 52)
- VAT1 (vesicle amine transport 1)
- POGLUT1 (protein O-glucosyltransferase 1)
- SMYD5 (SMYD family member 5)
- POLR1B (RNA polymerase I subunit B)
- GFAP (glial fibrillary acidic protein)
- WDR46 (WD repeat domain 46)
- GATC (glutamyl-tRNA amidotransferase subunit C)
- FYTTD1 (forty-two-three domain containing 1)
- CACUL1 (CDK2 associated cullin domain 1)
- ZNF185 (zinc finger protein 185 with LIM domain)
- CIC (capicua transcriptional repressor)
- SPIN1 (spindlin 1)
- MOB4 (MOB family member 4, phocein)
- KDSR (3-ketodihydrosphingosine reductase)
- CD99L2 (CD99 molecule like 2)
- TMTC3 (transmembrane O-mannosyltransferase targeting cadherins 3)
- WDR3 (WD repeat domain 3)
- TAB2 (TGF-beta activated kinase 1 (MAP3K7) binding protein 2)
- TUBB2A (tubulin beta 2A class IIa)
- CPPED1 (calcineurin like phosphoesterase domain containing 1)
- NYAP1 (neuronal tyrosine phosphorylated phosphoinositide-3-kinase adaptor 1)
- ELOF1 (elongation factor 1)
- CTTN (cortactin)
- STXBP3 (syntaxin binding protein 3)
- APP (amyloid beta precursor protein)
- LRRC37A5P (leucine rich repeat containing 37 member A5, pseudogene)
- PLXNB2 (plexin B2)
- NEDD4L (NEDD4 like E3 ubiquitin protein ligase)
- PHF3 (PHD finger protein 3)
- MRPL20 (mitochondrial ribosomal protein L20)
- SLX9 (SLX9 ribosome biogenesis factor)
- ITSN1 (intersectin 1)
- RFTN1 (raftlin, lipid raft linker 1)
- TOR1AIP2 (torsin 1A interacting protein 2)
- MRPS23 (mitochondrial ribosomal protein S23)
- OGDHL (oxoglutarate dehydrogenase L)
